Compound: CHLORDANE
Species: Homo sapiens
Database: DGIdb

Targets (6):
- AR (androgen receptor): DTC
- CXCL8 (C-X-C motif chemokine ligand 8): DTC
- CYP3A4 (cytochrome P450 family 3 subfamily A member 4): DTC
- NFE2L2 (NFE2 like bZIP transcription factor 2): DTC
- RORC (RAR related orphan receptor C): DTC
- TSHR (thyroid stimulating hormone receptor): DTC
